Organism: Bos taurus
Source: Gene Ontology annotations
Aspect: molecular function
Evidence codes: IEA electronic annotation

Genes annotated directly (1):
- SLC45A1 (solute carrier family 45 member 1): enables, IEA

GO term: D-glucose:proton symporter activity
Enables the transfer of a solute or solutes from one side of a membrane to the other according to the reaction: D-glucose + H+ = D-glucose + H+. Symporter activity enables the active transport of a solute across a membrane by a mechanism whereby two or more species are transported together in the same direction in a tightly coupled process not directly linked to a form of energy other than chemiosmotic energy.
Identifier: GO:0005356
Synonyms: glucose:proton symporter activity; hydrogen:glucose symporter activity
Parent terms: is a hexose:proton symporter activity; is a D-glucose transmembrane transporter activity
